Organism: Mus musculus
Source: MSigDB 2026.2.Mm, Mammalian Phenotype Ontology

Members (11):
- Dlx5 (distal-less homeobox 5)
- Ece1 (endothelin converting enzyme 1)
- Ednra (endothelin receptor type A)
- Eya1 (EYA transcriptional coactivator and phosphatase 1)
- Foxc2 (forkhead box C2)
- Foxi3 (forkhead box I3)
- Hoxa1 (homeobox A1)
- Hoxa2 (homeobox A2)
- Pbx1 (pre B cell leukemia homeobox 1)
- Six1 (sine oculis-related homeobox 1)
- Tbx1 (T-box 1)

Gene set: MP_ABSENT_STAPES
absence of the smallest and innermost of the three auditory ossicles
Exact source: MP:0004204
